neuron projection development
Homo sapiens, miEAA, miRPathDB GO Biological process mature

microRNAs (45):
- hsa-miR-429
- hsa-miR-9-3p
- hsa-miR-205-5p
- hsa-miR-125a-5p
- hsa-miR-448
- hsa-miR-199a-5p
- hsa-miR-153-3p
- hsa-miR-487a-3p
- hsa-miR-200c-3p
- hsa-miR-9-5p
- hsa-miR-19a-3p
- hsa-miR-29a-3p
- hsa-miR-101-3p
- hsa-miR-135a-5p
- hsa-miR-34a-5p
- hsa-miR-451a
- hsa-miR-133b
- hsa-miR-6132
- hsa-miR-6836-5p
- hsa-miR-203a-3p
- hsa-miR-200a-3p
- hsa-miR-519c-3p
- hsa-miR-31-3p
- hsa-miR-22-3p
- hsa-miR-21-5p
- hsa-miR-124-3p
- hsa-miR-224-5p
- hsa-miR-519b-3p
- hsa-miR-190a-3p
- hsa-miR-218-5p
- hsa-miR-1-3p
- hsa-miR-519a-3p
- hsa-miR-200b-3p
- hsa-miR-132-3p
- hsa-miR-33b-5p
- hsa-miR-206
- hsa-miR-376c-3p
- hsa-miR-223-3p
- hsa-miR-30a-5p
- hsa-miR-126-3p
- hsa-miR-214-3p
- hsa-miR-128-1-5p
- hsa-miR-4799-5p
- hsa-miR-222-3p
- hsa-miR-92a-3p
